Organism: Candida tropicalis MYA-3404
Source: Gene Ontology annotations
Aspect: molecular function
Evidence codes: IEA electronic annotation

Genes annotated directly (1):
- CYS4: enables, IEA

GO term: cystathionine beta-synthase activity
Catalysis of the reaction: L-serine + L-homocysteine = cystathionine + H2O.
Identifier: GO:0004122
Parent terms: is a hydro-lyase activity
